Organism: Homo sapiens
Source: Rat Genome Database disease ontology annotations
Evidence codes: EXP inferred from experiment; IAGP association of genotype and phenotype

Genes annotated directly (1):
- TPM2 (tropomyosin 2): EXP from CTD; IAGP from ClinVar; IAGP from OMIM; 5 more

Disease: congenital myopathy 23
A congenital myopathy that has material basis in heterozygous mutation in the TPM2 gene on chromosome 9p13.
Identifier: DOID:0110932
Synonyms: CAP myopathy, TPM2-related; CMYO23; NEM4; nemaline myopathy 4; nemaline myopathy 4, autosomal dominant; nemaline myopathy caused by mutation in the tropomyosin 2 gene
Parent terms: is a autosomal dominant disease; is a congenital myopathy
